negative regulation of fatty acid biosynthetic process
Rattus norvegicus, Gene Ontology annotations

Any process that stops, prevents, or reduces the frequency, rate or extent of the chemical reactions and pathways resulting in the formation of fatty acids.

Identifier: GO:0045717
Synonyms: down regulation of fatty acid biosynthetic process; down-regulation of fatty acid biosynthetic process; downregulation of fatty acid biosynthetic process; negative regulation of fatty acid anabolism; negative regulation of fatty acid biosynthesis; negative regulation of fatty acid formation
Parent terms: is a regulation of fatty acid biosynthetic process; is a negative regulation of fatty acid metabolic process; is a negative regulation of lipid biosynthetic process
Regulates: negatively regulates fatty acid biosynthetic process
Child terms with annotated genes: negative regulation of prostaglandin biosynthetic process (4)
Aspect: biological process
Evidence codes: IBA biological aspect of ancestor; IDA direct assay; IEA electronic annotation; IMP mutant phenotype; ISO sequence orthology; ISS sequence or structural similarity

Genes annotated directly (7):
- Dcaf5 (DDB1 and CUL4 associated factor 5): involved in, IBA
- Insig2 (insulin induced gene 2): acts upstream of or within, ISO
- Brca1 (BRCA1, DNA repair associated): involved in, ISS; ISO
- Wdtc1 (WD and tetratricopeptide repeats 1): acts upstream of or within, ISO | involved in, IBA
- Insig1 (insulin induced gene 1): acts upstream of or within, ISO
- Cyp7a1 (cytochrome P450 family 7 subfamily A member 1): involved in, IDA (occurs in liver) PMID:23536474
- Ceacam1 (CEA cell adhesion molecule 1): involved in, IMP PMID:16054098

Genes annotated directly: involved in, IEA; ISO (6):
Erlin2 Trib3 Erlin1 Cop1 Angptl4 Kif12

Genes annotated directly: involved in, ISO (6):
- Acadl (acyl-CoA dehydrogenase, long chain)
- Acadvl (acyl-CoA dehydrogenase, very long chain)
- Apoc1 (apolipoprotein C1)
- Apoc3 (apolipoprotein C3)
- Klhl25 (kelch-like family member 25)
- Ubr4 (ubiquitin protein ligase E3 component n-recognin 4)

Genes annotated directly: acts upstream of, ISO (4):
Mir185, Mir30c1, Mir342, Mir30c2

Further genes annotated to more specific terms (4):
Mir132, Mir204, Pibf1, Sirt1
